Organism: Homo sapiens
Source: miEAA, miRPathDB GO Biological process mature

microRNAs (13):
- hsa-let-7c-5p
- hsa-miR-101-3p
- hsa-miR-126-3p
- hsa-miR-1277-3p
- hsa-miR-140-5p
- hsa-miR-181a-5p
- hsa-miR-199a-5p
- hsa-miR-199b-5p
- hsa-miR-200a-3p
- hsa-miR-200b-3p
- hsa-miR-200c-3p
- hsa-miR-503-5p
- hsa-miR-9-5p

microRNA set: coronary vasculature development
